# phosphorelay signal transduction system

Organism: Schizosaccharomyces pombe
Source: Gene Ontology annotations
Aspect: biological process
Evidence codes: IBA biological aspect of ancestor; IDA direct assay; IEA electronic annotation; IGI genetic interaction; IMP mutant phenotype

A conserved series of molecular signals found in prokaryotes and eukaryotes; involves autophosphorylation of a histidine kinase and the transfer of the phosphate group to an aspartate that then acts as a phospho-donor to response regulator proteins.

Genes annotated directly (5):
- mak1 (phosphorelay sensor kinase Mak1): involved in, IMP PMID:11758939; IEA; IBA
- mak2 (phosphorelay sensor kinase Mak2): involved in, IDA PMID:17559414; IEA; IBA
- mak3 (phosphorelay sensor kinase Mak3): involved in, IGI with mpr1 PMID:11758939; IEA
- mcs4 (response regulator Mcs4): involved in, IMP (happens during cellular response to oxidative stress) PMID:10749922; IDA PMID:10940030; IDA PMID:17559414; IEA
- mpr1 (histidine-containing response regulator phosphotransferase Mpr1): involved in, IMP (happens during cellular response to oxidative stress) PMID:10749922; IDA PMID:10940030; IDA PMID:17559414; IGI with SGD:S000002394 PMID:17559414; 2 more

Identifier: GO:0000160
Synonyms: histidyl-aspartyl phosphorelay
Parent terms: is a intracellular signal transduction
